GO term: defense response to protozoan
Species: Xenopus laevis
Database: Gene Ontology annotations
Description: Reactions triggered in response to the presence of a protozoan that act to protect the cell or organism.
Identifier: GO:0042832
Synonyms: defence response to pathogenic protozoa; defence response to protozoa; defence response to protozoon; defense response to pathogenic protozoa; defense response to protozoa; defense response to protozoon
Parent terms: is a response to protozoan; is a defense response to other organism
Aspect: biological process
Evidence codes: ISS sequence or structural similarity

Genes annotated directly (1):
- batf.L (basic leucine zipper transcription factor, ATF-like L homeolog): acts upstream of or within, ISS
